# exonucleolytic

Organism: Homo sapiens
Source: Harmonizome dataset GeneRIF Biological Term Annotations
Set type: biological term
Association: gene-biological term associations from literature-supported statements describing functions of genes
Measurement: association by literature curation

Genes (10):
TCEA2 FEN1 LRPPRC TP53 SLIRP WRN DIS3 EXO1 XRCC6 MIR451A
